Transcription factor: TFEB (transcription factor EB)
Species: Homo sapiens
Database: ChEA3 tissue library, cervix
Content: genes co-expressed with the factor in samples of this tissue

Co-expressed genes (300):
SYNGR2, SCO2, PLCB2, ATP5F1D, CLIC3, UQCR11, PDZK1IP1, SOX18, OCEL1, STRN4, MEIOSIN, CBX4, NDUFA11, WBP2, RP1-169K13.3, ECI1, NINJ1, PLEKHH3, SMAD7, ALKBH7, RHBDL1, NDUFA3, FOXO6, RP5-874C20.8, KLF4,
COX5B, ERF, ATG4D, IRF2BP1, ADAMTSL5, SLC25A22, DCXR, CASKIN2, CBFA2T3, KREMEN2, ANKRD11, YIF1B, NR2F6, NAA38, ZBTB7B, TRIM47, SHANK3, PNPLA2, CEBPB, ADAT3, SAP25, RNF126, ARHGAP4, TRABD, BICRA,
MYPOP, LTBR, NRARP, BGLAP, TMC6, MAP2K7, RP11-313M3.1, RPL36, LRRN2, VPREB3, CEBPA, RPLP2, RHBDF2, RNASEK, ETV2, PIDD1, ZSWIM4, AL928654.7, CTD-2192J16.22, LYPD3, RP11-342M3.2, PAK4, GALR3, RP11-80H5.5, SYMPK,
CIAO3, PLPPR2, CCDC116, EFNA2, ESPN, NKX2-1, FZD9, SERF2, ADM5, NHERF1, ZNF296, NME3, ZNF628, METTL26, TRPM2, CTU1, MMP15, MNX1, METRN, DOK3, MAP1S, NICOL1, AMH, JUND, RTN4R,
DLX3, LSM7, BAHCC1, CCDC12, CTD-2410N18.5, GPX4, NDUFAF3, DUSP8, PRR7, DOT1L, CTAG2, OTX1, CTXN1, CACNG3, SNCG, MRPS34, GPS1, STK40, MRPL41, RRP1, FAM174C, TBC1D17, TLE3, IKBKE, GDPD3,
OAF, ATP6V0C, BARX1, MRPL38, EMC6, RASSF5, LDHD, ICOSLG, TRAPPC5, CALML4, IQSEC1, CBX8, AC009065.1, TMEM160, VPS28, TICAM1, IRX3, CH507-9B2.2, AC010646.3, ANKRD9, ELL, LRCH4, SHISA8, COX6B1, REXO1,
LRRC26, NKX2-8, AL034550.1, TLX3, CTD-2568A17.1, CDC42EP1, SNAPC2, CDR2L, BPIFB4, HPD, MFNG, CNFN, C1QTNF8, SRIP3, PIM3, RP11-425L10.1, NDUFB4, LAGE3, DEAF1, ZC3H18, AC009299.5, LRFN1, DPM3, PRRX2, BIN3,
DAGLA, REPIN1, RPRM, ORAI1, GAS2L1, RARA, ATP5PD, SDF2L1, TSR3, GALNS, ROGDI, DNMT3L, BTG2, MED25, NAPRT, MIER2, FAM78A, PABPN1L, SECTM1, MRPL23, MIF, RPLP2P1, DCAF15, FAM222A, PITX1,
ENTREP3, PVRIG2P, MVB12A, RTN4RL2, HEY2, GADD45GIP1, MAFA, DRD4, GNB1L, SLC10A3, RP5-1061H20.3, SHD, EPOP, CITED4, XXBAC-BPG246D15.9, PGP, HYAL2, RABAC1, ABHD8, FBXL15, S1PR5, RBMXL2, SELENOM, UBALD1, CTC-554D6.1,
CLPP, BRI3, ARHGDIA, SELENOO, GJC2, CALY, GALK1, CAMSAP3, SNAI1, KLF16, TSPO, SYNGR3, GJD3, TRIP6, CEBPD, SIPA1, HR, CKB, INPP5J, POLR2L, ZFP36, MLF2, AC003006.7, LIMS2, STRA13,
N4BP3, RP11-352E6.2, POLRMTP1, PALM, GRIN2D, GAMT, SSBP4, SMIM1, ELANE, AKT1S1, DDA1, CHCHD10, TMUB1, NR1H2, SDHAF1, EPS8L2, HIC2, ABCD1, ABTB2, ISL2, CAPN15, CDC42EP4, LMTK3, HSPB7, LTK,
CTB-162E12.1, IGSF8, ZNF213, PDE6G, DLL4, TSEN34, TYMP, SLC25A1, CRELD2, COMT, NELFA, SGCA, KMT5C, FBXL19, RTN4RL1, USP2, SLC39A3, BRICD5, RARG, TRIM6-TRIM34, MYL11, RP11-540D14.8, CCDC169-SOHLH2, SEC14L1, RAC3
